Organism: Homo sapiens
Source: miEAA, miRWalk GO mature

microRNAs (25):
hsa-miR-101-3p, hsa-miR-126-3p, hsa-miR-145-5p, hsa-miR-18a-5p, hsa-miR-192-5p, hsa-miR-193b-3p, hsa-miR-19a-3p, hsa-miR-21-5p, hsa-miR-210-3p, hsa-miR-215-5p, hsa-miR-25-3p, hsa-miR-26b-5p, hsa-miR-32-5p, hsa-miR-320a-3p, hsa-miR-324-3p, hsa-miR-324-5p, hsa-miR-335-5p, hsa-miR-33a-5p, hsa-miR-340-5p, hsa-miR-346, hsa-miR-652-3p, hsa-miR-769-3p, hsa-miR-92a-3p, hsa-miR-92b-3p, hsa-miR-96-5p

microRNA set: GO0042118 endothelial cell activation
